Gene set: SFPQ
Species: Homo sapiens
Database: Enrichr library BioPlex 2017
Set type: proteins that physically interact with the named protein or belong to its complex
Resource: http://bioplex.hms.harvard.edu/

Genes (20):
RBMXL1, DIDO1, PRRC2C, HIP1R, TSLIG3A, MMADHC, SYNCRIP, LSM14A, PRRC2A, DHPS, EWSR1, ALYREF, SMARCC2, SF1, RBM27, NONO, SMARCC1, PRMT5, NCOA5, PSPC1
